GO term: rDNA heterochromatin
Species: Xenopus tropicalis
Database: Gene Ontology annotations
Description: A region of heterochromatin located at the rDNA repeats in a chromosome.
Identifier: GO:0033553
Synonyms: ribosomal DNA heterochromatin
Parent terms: is a heterochromatin
Aspect: cellular component
Evidence codes: IBA biological aspect of ancestor

Genes annotated directly (2):
- sirt1 (sirtuin 1): is active in, IBA
- baz2a (bromodomain adjacent to zinc finger domain 2A): is active in, IBA
